Disease: cataract 42
Species: Homo sapiens
Database: Rat Genome Database disease ontology annotations
Description: A cataract that has material basis in heterozygous mutation in the CRYBA2 gene on chromosome 2q35.
Identifier: DOID:0110237
Synonyms: CRYBA2-RELATED CONDITION
Parent terms: is a autosomal dominant disease; is a cataract
Evidence codes: IAGP association of genotype and phenotype

Genes annotated directly (1):
- CRYBA2 (crystallin beta A2): IAGP from ClinVar; IAGP from OMIM; IAGP from ClinVar PMID:25741868
